Organism: Candida albicans SC5314
Source: Candida Genome Database phenotype annotations

Genes whose perturbation gives this phenotype (1):
- DPB4 (DNA polymerase epsilon noncatalytic subunit): null, homozygous diploid, classical genetics PMID:24450762

Phenotype: mitochondrial genome maintenance: decreased
The maintenance of a stable and complete mitochondrial genome.
